Gene set: Osteosclerosis
Species: Homo sapiens
Database: Enrichr library DisGeNET
Set type: genes associated with a disease
Resource: https://www.disgenet.org

Genes (43):
- ABL1 (ABL proto-oncogene 1, non-receptor tyrosine kinase)
- AGXT (alanine--glyoxylate aminotransferase)
- ALPL (alkaline phosphatase, biomineralization associated)
- ATP12A (ATPase H+/K+ transporting non-gastric alpha2 subunit)
- ATP4A (ATPase H+/K+ transporting subunit alpha)
- BEST1 (bestrophin 1)
- BGLAP (bone gamma-carboxyglutamate protein)
- COL1A1 (collagen type I alpha 1 chain)
- CTSK (cathepsin K)
- DLX3 (distal-less homeobox 3)
- DMD (dystrophin)
- DMP1 (dentin matrix acidic phosphoprotein 1)
- DVL1 (dishevelled segment polarity protein 1)
- ENPP1 (ectonucleotide pyrophosphatase/phosphodiesterase 1)
- FAM111A (FAM111 trypsin like peptidase A)
- FAM20C (FAM20C golgi associated secretory pathway kinase)
- FGF23 (fibroblast growth factor 23)
- FLNA (filamin A)
- GBA1 (glucosylceramidase beta 1)
- GNAS (GNAS complex locus)
- IL11 (interleukin 11)
- LEMD3 (LEM domain containing 3)
- LPIN2 (lipin 2)
- LRP4 (LDL receptor related protein 4)
- LRP5 (LDL receptor related protein 5)
- LTBP3 (latent transforming growth factor beta binding protein 3)
- MAPK1 (mitogen-activated protein kinase 1)
- MAPK3 (mitogen-activated protein kinase 3)
- PLEKHM1 (pleckstrin homology and RUN domain containing M1)
- PTH (parathyroid hormone)
- PTH1R (parathyroid hormone 1 receptor)
- RUNX2 (RUNX family transcription factor 2)
- SCARB2 (scavenger receptor class B member 2)
- SLC26A2 (solute carrier family 26 member 2)
- SLC29A3 (solute carrier family 29 member 3)
- SOST (sclerostin)
- TBCE (tubulin folding cofactor E)
- TBXAS1 (thromboxane A synthase 1)
- TGFB1 (transforming growth factor beta 1)
- TNFRSF11B (TNF receptor superfamily member 11b)
- TPO (thyroid peroxidase)
- VEGFA (vascular endothelial growth factor A)
- WRN (WRN RecQ like helicase)
